Organism: Macaca mulatta
Source: Gene Ontology annotations
Aspect: molecular function
Evidence codes: IBA biological aspect of ancestor; IEA electronic annotation

Genes annotated directly (5):
- MRPL16 (mitochondrial ribosomal protein L16): enables, IBA; IEA
- PPAN (peter pan homolog): enables, IBA; IEA
- PTCD3 (pentatricopeptide repeat domain 3): enables, IEA; IBA
- RPF2 (ribosome production factor 2 homolog): enables, IEA; IBA
- RPS9 (ribosomal protein S9): enables, IBA; IEA

Genes annotated directly: enables, IEA (27):
BRIX1, DDX21, DDX28, ERAL1, F6TYF1, F6WSW4, F7GX65, FASTKD2, FASTKD5, GTPBP10, IMP3, IMP4, LOC706496, LOC718712, MRPL20, MRPS27, MRPS6, MTERF4, MTG2, NPM1, RBFA, RCC1L, RPF1, RPL23A, RPL9,
SBDS, TACO1

Genes annotated directly: enables, IBA (6):
A0A5F7ZJ57, EMG1, MRPS7, NOL12, RPS5, UTP25

Further genes annotated to more specific terms (31):
A0A5F8AAV9, RRS1, F6SPM3, F7ELU1, F7G7L4, PES1, A0A5F7ZAE3, DDX55, MRPL18, RPL12, GTF3A, BOP1, TST, RPL5, MRPL11, A0A5F8AV28, F7D723, UTP23, RPS3, F7HPA0, NOP53, LOC720019, A0A1D5R9V0, MDM2, A0A5F7ZN65,
CAVIN1, RPL23, F6SB08, A0A1D5QQN2, MAP3K20, RPUSD4

GO term: rRNA binding
Binding to a ribosomal RNA.
Identifier: GO:0019843
Parent terms: is a RNA binding
Child terms with annotated genes: 5S rRNA binding (11); rRNA primary transcript binding (3); large ribosomal subunit rRNA binding (19); small ribosomal subunit rRNA binding (4)
